Organism: Homo sapiens
Source: ChEA3, ReMap ChIP-seq library
Content: genes near the strongest ChIP-seq peaks of the factor, merged over experiments

Putative targets (1451):
CBX8, MIR483, LINC01977, IGF2-AS, IGF2, IRF2BP2, IGFBP1, LINC00184, CBX4, CBX2, H3C3, H2BC3, XBP1, AHSG, NEAT1, MLLT10, SKIDA1, SERPINE1, DUSP6, H1-2, RNU6-450P, MIDN, APOB, AFP, PLD1,
MIR21, DUSP1, H2AC4, CIRBP, H4C5, DEPP1, H3C2, H2BC8, H2AC8, H2BC7, H2AC7, DLX1, H3C4, RNASE4, ANG, MIR4651, SLC38A2, AXIN2, TMEM212, PRPSAP1, LRP1, MIR5188, TUBB, ATP5F1D, H4C2,
UBC, SPHK1, APOC3, IER3-AS1, IER3, FLOT1, MDC1, MIR3189, STAT6, GASAL1, RN7SL353P, INS-IGF2, H3C6, INS, APOA4, CDC42EP4, HCG20, TMEM72-AS1, TRIM7, SERPINA1, MIR1915HG, RASSF4, H4C4, HES1, APOA1-AS,
ABALON, MIR1915, DLX2, CIRBP-AS1, SMAD3, DLX2-DT, CLIC1, LINC01554, MSH5, MSH5-SAPCD1, ASPSCR1, GDF15, LINC01132, GSN-AS1, LINC02288, CBARP, LINC01962, DDAH2, FETUB, SNORA10, DLG4, SNORA64, MIR26B, APOA1, ID1,
NDUFB10, CTDSP1, RPS2, SNHG9, EFNA1, MIR3193, RPL3L, SNORA78, MIR324, SERPINA2, STRN3, FTH1, NCOA4, CDC42EP1, BCL2L1, BMF-AS1, DHCR24, ACADVL, RNF151, KLF6, RNU6-927P, LINC01173, AP4S1, SNHG32, RN7SL215P,
ETFB, SNORA50C, POR, SNORD48, SNORD104, SNHG25, PIM3, PGS1, IGF1R, HS1BP3-IT1, RN7SL236P, HSPA1B, FTL, SLC50A1, AMDHD1, LRP1-AS, DHRS2, H4C1, CCDC38, TM4SF1, TNRC18, ZNF367, TM4SF1-AS1, SNORD52, MIR6787,
ZNRF3, KPNA7, MDC1-AS1, BMF, SPATS2L, FAM174C, MSRB1, WWC2-AS2, WWC2, IGF2BP1, SOCS3, MIR6821, LRRC25, TRIM41, SOX9, CLDND2, MIR4638, H3C1, H1-3, TBL3, ATP9A, IRF2BPL, RN7SL636P, HMGN4, SLC16A3,
SHROOM1, PTP4A1, FABP1, DHRS3, SYNJ2-IT1, ID2, ZNF22, LY6G6C, ELL2, MALSU1, ZNF22-AS1, VIL1, SNTB1, TECTB, ALB, SDC4, TBC1D4, CSNK1D, DDIT4, ID2-AS1, FOXF2-DT, PARP16, RNU5A-1, SLC7A5, ZNF503,
RNU6-971P, BSG, CP, TMEM123, DDIT4-AS1, SLC16A5, MIR612, FN1, DPM3, HMOX1, ZNF503-AS2, ATF7IP2, C3, H4C6, RNA5SP192, CTSB, ANKRD23, FOXQ1, ANKRD39, FLNB-AS1, NKG7, RNU5B-1, CCN2, JPH4, ACOX1,
TEN1-CDK3, TEN1, LINC01970, SLC17A9, MPIG6B, CCNL1, APOA2, FGL1, NRM, H1-1, FGA, FCER1G, SAP25, LINC01900, GPRC5C, MALAT1, BAX, SYNJ2, AGT, NOTUM, DVL2, NR0B2, BAHCC1, PELATON, BHLHE40,
RNU6-384P, HK2, BHLHE40-AS1, CCL20, AJUBA, RNA5SP397, RHOB, LRP5, LINC01714, CCND1, TMEM37, VSIG10L, CAPZA2, LRMDA, CARD10, PPP1R18, MIR6791, IRF2BP1, LINC00844, HSPA1A, RN7SL277P, LINC02539, H4C7, LINC01762, SLC2A4RG,
TOMM40L, GPR108, HSPA1L, FAM169A, RNU6-1128P, GRAMD1A, NR1D1, TRIP10, SOS1, LIME1, LY6G6D, CEP95, MIR5047, H4C8, MIR3064, LINC01348, CCDC183, SP9, RNA5SP40, RRBP1, LINC01276, CASC19, NHERF1, MIR3142HG, MIR3615,
GADD45A, LINC00880, H3C7, DHX8, PRRC2B, NAV2-AS3, MIR624, GPT2, FRMD8, POLG2, SLC25A33, MIR5187, SNORD22, LINC01270, SNORD30, SMLR1, LY6G6E, RNU1-7P, SNORD28, DDX5, SNORD27, LINC02058, CST3, EPOP, SNORD26,
SNORD25, SNHG1, HNRNPF, MIR3142, SLC3A2, H2BC9, TH, SERPINF2, INSIG2, SNORA24B, SCARB1, MIR6715A, PPP6R3, ADGRG6, RNU6-406P, LINC01344, CDK3, RNU6-850P, MLXIPL, SNORA14A, NECTIN2, FGFR3, CCDC117, MIR4740, AP1G2,
TRNP1, RNU7-94P, H2BC6, LINC02363, TUBB4B, AGFG2, SOX12, PHF23, LINC02413, HYAL3, NAA80, BCL6, MIR2117, RABL6, RNU6-728P, SOWAHA, MIR2117HG, H2BC4, H2AC6, HNF4A-AS1, LIMK2, RNA5SP448, SLC34A3, GAPLINC, RHBG,
FAM174B, RPS11, KYNU, XXYLT1-AS2, RN7SL764P, SNORA3B, ERN1, KIAA2013, RNU4-1, BANF2, ETS2, SNORD35B, CCDC183-AS1, MSMB, TRIB3, SNORA3A, FGG, CCT3, RNU4-2, BORCS6, MAP1LC3B, RN7SL36P, RNF114, APOA5, IFRD2,
HM13-AS1, BAZ1A, MIR3646, ZNF217, MIR4686, TLE3, PCM1, RPL27A, LYZ, JARID2-AS1, MIR150, RNY4P36, SNORD35A, KLF9, A2M, HNF1A-AS1, WDR74, RNU2-2, SNORD34, UPK3A, SNORD33, SNORD32A, TMEM107, CEBPB, ROCK2,
NTRAS, JARID2, SHANK2, GID8, SNORD3J, SERPINA3, CDKN1A, SMOC1, TMEM141, DIDO1, SLC25A45, PANDAR, TNS3, ELOVL5, CIMIP2A, CEBPB-AS1, OR6S1, CCDC142, TTC31, SNORD118, RNASE11, RNF224, MIR4734, FLNB, NES,
SLC11A1, NFYA, SIRT4, FST, TBC1D22A, JUND, LINC01485, SUPT4H1, PDLIM2, H2BC10, IGFBP3, GABARAP, MIR3188, SEMA4C, MIR3148, PLIN2, ZNF775, SIK3, CPVL, MLLT6, EGLN3-AS1, RNF43, RPL13A, PSD4, PER1,
SNHG10, OSTM1, OAF, H3C8, MIR3128, HCG11, HNF1A, H2AC20, MMD, TMEM105, RNA5SP146, BOLA1, H2BC21, AP1S1, H2AC21, SCARNA13, IER2, CYSRT1, NR2E1, RBCK1, GLRX5, STX10, TF, RAB17, MSL1,
RNU1-70P, ARMC7, STPG3, EFNA2, AURKB, PRM1, ADAMTS4, MRPL53, ENO1-AS1, LGALS8, DNASE1L3, PSPH, PCBP1, SRSF2, NID1, CCT6A, ENO1, EPHA2, UPP2-IT1, LSMEM2, NEU1, RNA5SP84, VAMP2, F2, NRSN2-AS1,
FCGRT, RNU5E-4P, MIR636, RNU1-58P, GPATCH3, MIR6775, PCBP1-AS1, PRM2, LDLR, CITED2, MAPKAPK3, MFSD11, SPOCK2, HOXA4, LAMB1, LINC01521, STPG3-AS1, TTC6, EMX1, H2BC5, TDRD7, NRSN2, PATZ1, NUDC, FOXA1,
MIR6883, SCD, MXRA7, CISH, DLGAP1-AS2, RNU7-14P, TUBB3, IGF2BP3, FOXA2, TOB1, AHCY, LINC02119, PRM3, NELFB, ZFP36L1, HFE, HOXA-AS3, MIR194-2, MIR192, NOXO1, MIR194-2HG, GFER, RNF208, DLGAP1-AS1, CHST13,
LINC01273, MAP4K4, KIF12, NDUFS2, AKIRIN1, LSM2, FAM50B, SHOX2, RSRC1, DLEU2, RNU5E-1, EHD1, ARHGAP1, ZNF408, MYPOP, RMDN2, SATB2-AS1, H1-4, IQCN, HNF1B, ZFP36L2, MIR6728, LINC01126, FZD5, LINC01556,
LINC01012, SMAD7, ETV4, TNP2, UCKL1, YEATS4, HAGLROS, TOB1-AS1, UGP2, SCYL1, RNU6-304P, PTPN23, GAPDH, CCDC57, LINC00261, MIR146A, TLCD1, MARF1, NDE1, MIR484, HOXD4, GREB1, WBP2, METTL23, JMJD6,
CARHSP1, CCDC148-AS1, GZMM, SAPCD1, FBXO31, NAT9, ARID3A, LINC01305, NEK8, LINC02362, HAUS4, HYAL1, RPL41, SLC38A12, TEDC1, MIR4707, CFAP276, VDAC1, SEPTIN8, ELAPOR1, PLOD1, SYS1, DSP, LINC00525, CFLAR,
LASP1, SERPINF1, ZC3H10, TUBB1, MIR10B, ESYT1, RNF185-AS1, HOXA5, IL1R1, ZHX2, LGALS2, PTTG1IP, CD7, CTSZ, MCL1, PJVK, PRKRA, LAPTM4A, MANSC1, NR2F6, RN7SKP224, SNORA22B, TENT5B, C1GALT1, TCF7L2,
ERMP1, PA2G4, ADAMTSL4-AS1, ARL6IP1, CHKA, ANXA2, CMIP, SNHG16, SMIM35, MBL2, LOH12CR2, BORCS5, LTO1, CYGB, BCL2L11, ZCCHC3, PKM, BPIFB2, PHF13, MIR6872, ITIH2, SERPINB1, TRIM29, SNORD4B, RPS15A,
AMBP, SCARNA2, RNU6-502P, LY6G6F, LBX2-AS1, HECTD1, SNORD42A, UROC1, SNORD1C, LRRC8A, FOS, SSTR5, MRFAP1L1, ZIC5, ZIC2, SSTR5-AS1, TMEM9, UCKL1-AS1, MIR17HG, MIR17, MIR18A, MIR19A, MIR20A, MIR19B1, MIR92A1,
KYAT1, LINC01220, HS3ST3B1, SLC26A1, ZMIZ1, LINC02324, MIR548H2, KLHL21, MARCKSL1, BTN3A2, NAA20, SYS1-DBNDD2, RNU6-547P, FOXC1, APOBEC2, CAVIN2, ZMIZ1-AS1, NAGLU, SNORD4A, MIR6886, RN7SKP223, PKD1L1-AS1, MIR6843, TRIM47, PHF10,
ITGA2, ZPR1, SLC2A2, TCP11L2, LBX2, WDPCP, PPP2R5A, PIM1, SLC25A10, TMEM94, HPD, FOXCUT, HCN2, FBXO24, CD68, FRAT2, ARHGAP18, MCM5, MIR6750, FASN, ACP1, HOXD12, HOXD11, ZCCHC2, PXMP4,
PRCD, SNORD1B, HOXD10, FOXP4, IHH, SNORA48, SNORD10, SNORA67, MIR3137, RN7SKP16, FOXO3, EIF4A1, S100P, FAM99B, SLC22A31, SNORD1A, RN7SL574P, KPNB1, LINC01883, TM7SF2, PCK1, ERRFI1, LRRC45, CADM1, BLOC1S4,
CABLES1, LINC01191, FOXJ3, SEH1L, RN7SL734P, UQCRHL, CPSF4L, CRIP1, GIP, ZNF341, HSPE1, TRAF4, RNU6-1088P, KDF1, SAPCD1-AS1, UTRN, MPDU1, HSPE1-MOB4, CXCL17, RN7SL600P, ACTN1, FUT5, SPRY4, SUN5, STX5,
MIR1288, RN7SL190P, JAML, SNORD42B, SH3YL1, HOXA6, SORBS3, NR1I3, GATA6-AS1, GATA6, WDR82, GLYCTK, TPX2, ACTN1-DT, NCMAP, LAG3, RNU7-156P, MC1R, FRAT1, CDK6, SYVN1, MIR6751, FAU, ZNHIT2, MRPL49,
MIR3131, RAPGEF5, MIR4645, MIR4429, MISP, STC2, MIR4775, PCYOX1, SPRY4-AS1, CLU, C20orf96, MGAT5, LINC01991, PRLH, MLF2, GLIS2-AS1, CENPX, SEMA3B, TLE1, TMEM167B, LINC01503, LINC01291, RN7SL471P, FOXP4-AS1, MOGS,
SEMA3B-AS1, RPL23A, LINC01303, PPP1R3E, TCIM, CPE, HOXA3, CEBPA, SMIM1, ABT1, NFIL3, PGAP3, LINC02481, ACOXL-AS1, TNFRSF19, RNU6-880P, IDUA, OLMALINC, DHX16, RNU7-179P, ZFHX2, HOXD9, TGOLN2, SNORA15, DGKQ,
LGALS8-AS1, HOXD-AS2, HOXD8, HOXD3, CEBPA-DT, MRPS18B, C3orf18, SOCS1, RNU6-26P, NT5DC3, HOMEZ, BEST1, RNU6-797P, RAB34, TIMP3, CKAP4, THTPA, TRIM66, RN7SL473P, ERBB3, WIPI1, BCL2L2, RN7SKP52, H1-6, ZNF512B,
DUSP16, MGST2, MIR5197, ZNF792, TOMM40, HABP4, LINC01770, FOXP1, PTMS, ARHGAP12, NINJ2, PPP1R10, SPR, EEF1A1, MYH10, RN7SL79P, UQCRQ, PTPN2, EIF2S2, CNOT8, UNC13D, MIR3605, VWA1, H4C3, LINC01910,
RN7SL237P, MFHAS1, LINC02913, NEU4, ASAH2, PET117, KAT14, ABHD16A, DIPK1B, MIR6506, LINC00324, RNU4-60P, MIR135A1, SLC25A25-AS1, NKD1, GDF9, AMN1, MIR1208, RNA5SP140, SNORD43, SNORD83A, SNORD83B, RNU6-702P, RNASE8, APOC1,
TMEM278, BAG6, MIR4653, CXADR, NDUFA11, LRCH4, LINC01271, ZBTB48, DCAF11, LINC02569, ELP5, MIR1285-2, APOM, DECR2, LINC01101, UGDH-AS1, RNU7-103P, VMAC, LINC02331, RNU6-1140P, ACSL5, APOC4, APOC4-APOC2, MIR6749, SYNGR3,
NRL, ZBTB14, BCL2L2-PABPN1, STK38, LMNA, PACSIN2, ITPA, UGDH, RN7SL416P, HCG15, COL18A1-AS1, MIR4262, ZKSCAN1, C1QTNF8, C9orf152, FMNL2, NEDD9, CYREN, KCNQ1OT1, HOXD13, SATB2, RPL3, NAB2, MINCR, CFL2,
MIR4726, MTUS1, SALL4, ALDH3A2, MYADML2, RN7SL123P, IGFBPL1, NDUFS8, MIR7113, MIR4691, TMEM140, RNU6-682P, PCMTD2, EPAS1, RNU4-49P, MIR578, C8orf58, ALG12, PIP5K1B, MEX3A, TXNIP, ORMDL3, MIR4692, PPP1R3G, RCN1,
ITGB1-DT, ALAD, HEMK1, NAV2-AS2, LINC01814, C6orf47-AS1, TCIRG1, FAXDC2, RNU6-192P, LINC01948, NR1H4, HOXA7, ASGR1, ATP1B1, LINC01700, COX4I2, FOXA3, CABIN1, CCL14, CCL16, ANKRD65, SPRED2, SENP3-EIF4A1, CRELD2, RHBDF2,
SUMF2, CTDNEP1, TCEA2, SPATA2, RN7SL163P, RNU6-147P, RN7SKP237, ZSCAN16, HHEX, MIR3679, DUSP9, RNA5SP200, SOX18, RPL23, RNASE7, REPIN1, FOXP1-IT1, HOXD1, ZSCAN16-AS1, ERBB2, CCL15-CCL14, KDM7A-DT, RN7SL380P, PTK2B, FBXW2,
KISS1R, FNDC3B, THUMPD3-AS1, SETD5, POLR2A, PRKG1-AS1, NEMP1, BAMBI, VAC14-AS1, HYAL2, TRIM35, BROX, KDM7A, RPS12, DKK1, ZBTB4, PPP6R1, KANSL1L, AIDA, MIR7704, OSTM1-AS1, ELF3-AS1, AHNAK, SIAH2-AS1, LRAT,
MBD3, RN7SL477P, IL4R, SBNO1, MIR8072, SENP3, TIA1, SYMPK, C2orf42, SERPINB9P1, MIEN1, MIR4728, LGR5, HAGLR, COG3, SOX15, APOC2, MT2A, CTXND1, GLYCTK-AS1, IMPA2, MIR5010, MYL12A, CCL15, GNAT1,
NARS2, MIR4646, SLC38A3, GPT, SNORD101, C6orf47, DDI2, SNAP25-AS1, TOMM20, MEX3D, MID1IP1-AS1, MYOM1, LINC01816, SNORA21, CREB3L3, RNF44, HNF4A, DDRGK1, TRIM27, RNU6-758P, BCAR1, GPN2, FAT1, TLCD4, TLCD4-RWDD3,
MAN1A1, GRB7, SHF, PLSCR5, PLEKHG3, TSPO2, LIN28B, MIR548D2, MRPL58, PHF21A, LINC00222, HEXIM2, NME4, MIR4491, MAPRE2, ARID2, PHLDA1, LINC01767, CRLS1, RARS2, CD164, NUMB, PCGF1, ID3, LURAP1L,
ORC3, FSAF1, COL27A1, HDHD3, GNPAT, APOE, REL, HLA-DMA, JAG1, SLC35D1, NIN, KAT6B, REL-DT, LMO4, MCM8-AS1, MIDEAS, SRSF3, MIR549A, POLR3E, MED18, BABAM1, RNU6-919P, MBNL3, PUM1, SNORD100,
RNU6-97P, MAP3K8, SNORA14B, CERK, ACSL1, TSPAN8, ATAT1, HSPA4, BRD2, FARP1, CD4, MYH9, NQO2, LINC01011, SIAH2, NCEH1, GSDMB, UNC93A, SNORA33, LIM2, CHDH, MIR629, ZSCAN2, RNA5SP497, COX19,
ABHD14B, ACY1, THAP3, IL17RB, SLC30A1, TCAF1, TMPRSS4, NDEL1, GSR, SNORA17A, RMI2, NEK2, TNFRSF10B, ATP5F1E, TSSK3, SNORA74C-1, MEMO1, FAM53B, AMDHD2, MAFK, ATP6V0C, SNRPD3, LRP5L, GUCD1, TMEM51-AS1,
LRRC47, TSACC, TMEM51, DENND4A, RNU1-108P, SNORA21B, SNHG7, TXLNG, HAL, INPP5D, RN7SL297P, GSE1, TECR, MAT1A, FGFRL1, ACSF2, RNU7-56P, MGMT, RFK, CAPS, ITGAE, TOR4A, PROCA1, MIR22HG, GLIS2,
E2F6, ITGA6, RNU6-227P, NCOA7, ZKSCAN8, SEC14L4, SCML1, MID1IP1, HAGH, CHD9, VCAN, USP3, FAHD1, ZNRF1, SLC35G6, MRPL20, RN7SL657P, HSD17B8, RHOF, PRXL2C, RNU2-4P, ZNF563, EGOT, SERPINA11, RN7SKP183,
ZNF644, FITM1, CIMAP1B, OSGIN1, TYMP, HNMT, RNU4ATAC15P, EEIG1, NANOS2, TNFSF4, EML4, NFE2L2, IRF2, AGPS, ZKSCAN3, LINC01089, MIR191, ABHD12B, ZNF696, NUCB2, DALRD3, HLF, FAM99A, WDR81, NDUFAF3,
PIK3C2A, CCDC85B, MIR106B, MIR93, MIR25, ZNF3, COPS6, MIR1292, LINC00242, SS18L1, MIR425, RNA5SP111, RNU6-311P, LINC02280, MRGBP, ANXA2R, B4GALT1, SETD1B, ZNF778, MYL12B, AHCYL1, FAM168B, RFC1, HOXA10-AS, B4GALT1-AS1,
PSMA7, NOP56, MRPL12, MIR219A1, SLC35B2, MRPS23, PC, CRIPTO, CCNL2, UNC5CL, WDR59, TNFSF13, SNORD110, FGB, HS6ST1, FIBP, AP4M1, C12orf43, MIR196B, ASXL1, HES7, RING1, ZBTB45, RND1, LINC00910,
DHDH, LRCH3, RXRB, MIR4647, MIR320C1, LRRC3C, SLC39A7, SNORA51, SMPDL3A, MCM7, NDUFC2, PROZ, CPT2, ONECUT2, ELMOD3, ATP13A3, ARHGDIA, NDUFC2-KCTD14, WBP1, HIVEP1, LEAP2, MIR3190, MPC1, KRTAP5-6, C6orf136,
RNASE13, ARHGAP26, RETSAT, UTP15, C9orf43, RNU7-26P, RNU6-360P, VTRNA1-2, TFB1M, ZNF362, RNY4P10, SAR1A, RN7SL470P, ZCCHC10, MAP2K2, PAQR8, AP3D1, FKBP7, COG1, SNORD86, P4HA1, NUDT13, TYSND1, KLHDC4, MOB4,
SERPINA5

Transcription factor: SOX13 (SRY-box transcription factor 13)
